# regulation of presynapse assembly (GO:1905606)

Organism: Caenorhabditis elegans
Source: WormEnrichr library Coexpression Predicted GO Biological Process 2018
Set type: genes predicted for the term from their co-expression with genes already linked to it

Genes (200):
aat-5 abt-2 abts-3 ace-2 acy-1 acy-3 aex-3 apa-2 atgp-1 B0198.3 bar-1 blmp-1 bug-1 C24A8.6 camt-1 catp-7 cca-1 cccp-1 ceh-18 cfi-1 che-12 che-3 ckr-2 clip-1 cpna-1
cpna-5 cst-2 daf-4 daf-5 daf-8 deb-1 dep-1 dgk-1 dig-1 dlk-1 dop-5 dre-1 dyc-1 dyn-1 dys-1 eat-6 eef-1A.2 egl-10 egl-15 egl-19 egl-2 egl-44 egl-8 emb-9 epg-5
eps-8 exc-5 exc-7 F21D12.3 F43B10.1 F54D1.6 fmi-1 frm-1 frm-3 fut-8 gap-1 gbb-1 gbb-2 gck-4 gcy-22 gcy-28 gon-1 gon-2 gpa-7 gpcp-1 grh-1 grk-2 hda-4 hgap-2 hif-1
him-4 hlb-1 ida-1 ist-1 jac-1 jnk-1 jph-1 kcc-2 kin-1 kin-2 kin-29 kin-36 klc-2 kpc-1 lad-2 let-756 let-805 lgc-39 lgc-50 lin-14 lin-2 lin-59 lrk-1 lrp-1 lrp-2
madd-2 magi-1 marc-5 mbl-1 mca-3 mec-1 mgl-2 mlk-1 mrp-1 mrp-2 myo-3 nca-2 ncr-1 nep-2 nhl-1 nhr-3 nkb-1 nlg-1 olrn-1 par-1 pat-2 pde-1 pde-4 pde-6 pdfr-1
pezo-1 plc-1 plx-1 plx-2 pry-1 ptl-1 ptp-3 qui-1 rbc-1 rbf-1 rig-6 rimb-1 rpm-1 sad-1 saeg-1 sel-2 sem-4 shn-1 slo-1 slo-2 sma-9 spc-1 sup-37 syd-1 syg-1
tank-1 tat-2 tax-6 tbc-14 tln-1 tmc-1 tom-1 tpa-1 trk-1 trp-2 tub-2 twk-39 twk-8 unc-10 unc-103 unc-104 unc-116 unc-13 unc-14 unc-16 unc-18 unc-2 unc-22 unc-31 unc-32
unc-33 unc-36 unc-41 unc-44 unc-49 unc-53 unc-64 unc-68 unc-7 unc-70 unc-73 unc-77 unc-79 unc-80 unc-82 unc-83 unc-89 unc-9 vab-10 vab-19 vhp-1 ZC190.4 zfh-2 zfp-1 zoo-1
